GO term: positive regulation of potassium ion import across plasma membrane
Species: Canis lupus familiaris
Database: Gene Ontology annotations
Description: Any process that activates or increases the frequency, rate or extent of potassium ion import across the plasma membrane.
Identifier: GO:1903288
Synonyms: positive regulation of potassium import; positive regulation of potassium ion uptake; up regulation of potassium import; up regulation of potassium ion import; up regulation of potassium ion uptake; up-regulation of potassium import
Parent terms: is a positive regulation of potassium ion transmembrane transport; is a regulation of potassium ion import
Regulates: positively regulates potassium ion import across plasma membrane
Aspect: biological process
Evidence codes: IBA biological aspect of ancestor; IEA electronic annotation

Genes annotated directly (4):
- WNK1 (WNK lysine deficient protein kinase 1): involved in, IBA
- WNK4 (WNK lysine deficient protein kinase 4): involved in, IBA
- ATP1B1 (ATPase Na+/K+ transporting subunit beta 1): involved in, IEA
- WNK2 (WNK lysine deficient protein kinase 2): involved in, IBA
